facioscapulohumeral muscular dystrophy
Danio rerio, Alliance of Genome Resources disease annotations

An autosomal dominant degenerative muscle disease characterized by slowly progressive weakness of the muscles of the face, upper-arm, and shoulder girdle. The onset of symptoms usually occurs in the first or second decade of life. Affected individuals usually present with impairment of upper extremity elevation. This tends to be followed by facial weakness, primarily involving the orbicularis oris and orbicularis oculi muscles. (Neuromuscul Disord 1997;7(1):55-62; Adams et al., Principles of Neurology, 6th ed, p1420)

Identifier: DOID:11727
Synonyms: facioscapulohumeral atrophies; facioscapulohumeral atrophy; Facio-Scapulo-Humeral Dystrophy; facioscapulohumeral muscular dystrophies; Facioscapulohumeral Type Progressive Muscular Dystrophy; Facioscapuloperoneal Muscular Dystrophy
Parent terms: is a muscular dystrophy
Child terms with annotated genes: facioscapulohumeral muscular dystrophy 3 (1); facioscapulohumeral muscular dystrophy 4 (4); facioscapulohumeral muscular dystrophy 2 (1)
Evidence codes: IEA electronic annotation

Associated genes (10):
- slc25a5 (solute carrier family 25 member 5): implicated via orthology, IEA based on PET9 (Sce)
- frg1 (FSHD region gene 1): implicated via orthology, IEA based on FRG1 (Dme), frg-1 (Cel)
- fat1a (FAT atypical cadherin 1a): implicated via orthology, IEA based on Fat1 (Mmu)
- fat1b (FAT atypical cadherin 1b): implicated via orthology, IEA based on Fat1 (Mmu)
- large1 (LARGE xylosyl- and glucuronyltransferase 1): implicated via orthology, IEA based on Large1 (Mmu)
- slc25a4 (solute carrier family 25 member 4): marker via orthology, IEA based on SLC25A4 (Hsa) | implicated via orthology, IEA based on PET9 (Sce)
- mxtx2 (mix-type homeobox gene 2): implicated via orthology, IEA based on DUX4 (Hsa)
- si:dkey-251i10.1 (si:dkey-251i10.1): implicated via orthology, IEA based on PET9 (Sce)
- slc25a6 (solute carrier family 25 member 6): implicated via orthology, IEA based on PET9 (Sce)
- mxtx1 (mix-type homeobox gene 1): implicated via orthology, IEA based on DUX4 (Hsa)

Further genes annotated to more specific terms (6):
dnmt3ba dnmt3bb.1 dnmt3bb.2 dnmt3bb.3 lrif1 smchd1
